# myeloid leukemia

Organism: Homo sapiens
Source: Harmonizome dataset DISEASES Text-mining Gene-Disease Association Evidence Scores
Set type: disease
Association: gene-disease associations from automated text-mining of biomedical literature
Measurement: association by text-mining

A leukemia that is located_in myeloid tissue. (Human Disease Ontology, DOID_8692)

Genes (1296):
FLT3, NPM1, CD34, CD33, ABL1, BCR, RUNX1, FER, MYH11, RUNX1T1, NUP98, CD7, CSF2, HOXA9, WT1, HOXD9, EVPL, IL3, IDH1, TET2, RARA, DNMT3A, BAALC, JAK2, MEIS1,
MPO, IDH2, FUT4, ABCB1, CR1, NCAM1, ASXL1, CD38, CD19, ETV6, CSF3R, CRKL, HRAS, IFNA1, TP53, ITGAM, ARHGEF1, MN1, NRAS, KRAS, KAT6A, ELL, SRC, GATA2, PRAME,
AKT1, SLC22A1, DEK, MLLT3, HDAC9, KMT2A, HLA-C, BCL2L1, MYB, MLF1, MLLT1, MECOM, ABCG2, DCK, DNMT3B, LYZ, SPI1, CBFA2T3, AGO2, CSF1R, ZBTB16, CSF3, ANXA5, RARS1, BAX,
CASP3, MNX1, NUP214, IL2, DNTT, PDGFRA, MLLT10, LYN, PDGFRB, CD4, EZH2, HOXA10, HLA-A, CD80, CCNA1, CD86, FGFR1, MTOR, SEPTIN6, ITGB3, HOXD13, XIAP, CEBPE, PTPN11, IRF8,
KIT, SETBP1, FIP1L1, ABCC3, CD96, BCL2L11, MSI2, THPO, STAT3, H3-3B, H3-3A, H3-7, SH3GL1, USP42, DNMT1, BIRC5, CD83, TNF, CSF2RA, MPL, CREBBP, CHL1, EP300, CDKN2A, CBL,
GSTT4, GSTT1, HSP90AA1, HOXB4, CDA, PBX1, CD22, TYRO3, GSTM1, HCK, PBX3, KITLG, JUN, KLRK1, NCOA2, TCF3, CD5, DDX10, PRDM16, AURKB, TNFSF10, CD68, CDX4, CD44, BMI1,
GAB2, HOXA5, ELN, MLLT6, CXCL12, HOXB8, ALPG, ALPP, ALPL, TRIB1, ASRGL1, IKZF1, KIR2DL1, PAX5, CBFA2T2, MVP, BCL2, CLEC12A, SEPTIN5, HOXA4, PML, CDKN2B, PHF23, GMPS, GRB2,
ABL2, HOXB3, TFRC, ERG, FLT1, CASP8, MYC, CD9, MLLT11, CD58, CDKN1A, CD36, MDM2, MIR223, ITGA5, HOXA6, NOTCH1, DOT1L, TRIB2, PARP1, MAP3K20, CCND1, SCARB2, SRSF2, KAT6B,
PTPA, STAT5A, BRD4, ABCC1, EIF4E, RAD51, ICAM1, MIR10A, PRTN3, CD40, SEPTIN9, PGM1, SSX2IP, FASLG, PICALM, PHF6, SCARB1, GFI1, JAK1, NF1, RPS14, KIR3DL2, FUS, TERT, IL4,
ELANE, U2AF1, SOX4, IFNA2, FANCC, HDAC1, IL1B, CEBPZ, STAT1, PIM2, ITGAL, PBX2, LCK, FXYD5, BRPF1, ETS1, GFI1B, PROM1, RET, HOXA13, GP1BA, ID4, NCR1, CASP9, BCOR,
FN1, PTEN, FGFR1OP2, IL3RA, THY1, HOXA11, ASPNAT, TAL1, CDK2, AHI1, SULT2B1, PLAGL2, EGR1, SLC29A1, ADA, ZMYM2, DIABLO, GSTA1, AXL, HSPA4, KDR, ERF, ZNF496, XRCC3, IL6,
ETS2, MYO1G, CCL3, ITGA2B, KMT2E, CILK1, KDM6A, CDKN1B, MRTFA, CALR, KIR2DL3, CEBPG, VEGFA, PSIP1, SUZ12, NCOR1, GSTA2, CENPV, PSMA7, PRRX1, PIGA, SET, ZRSR2, EIF4EBP1, HOXC11,
PRDM12, CEBPD, GSTA3, SALL4, GSTA4, NOMO1, ABCB9, STAT5B, RBM15, JAK3, ELF4, CREB1, VAV1, RAPGEF1, IRF2, SNAP91, FANCA, CCND2, LMO2, ITGA4, MLF2, PAX2, RPN1, TLE4, XPO1,
TOP1, VIM, FES, CHEK1, LGALS4, CRK, NT5C2, IRF1, TGFB1, MIR17, GSTP1, SAMD9L, CDK6, CTSG, HEMGN, MATK, BCL2L10, SOCS2, IL1RAP, ACP3, ARHGEF12, ZHX2, AFDN, CD14, TOP2B,
SMO, ABCA3, TET1, ULBP2, IGHV3-30, ATM, PIK3CD, PLCB1, CCND3, F3, CXCR4, CD47, ZFP36L2, SYK, THOC5, CTNNA1, MMP9, C19orf48P, DAPK1, ELL2, CCR7, RASGRP1, EPS15, NUMA1, NSD3,
PTPN3, HIC1, HLA-B, BACH2, BECN1, NME2, PREB, LEF1, MAPK8, CD200, NRP1, SERPINB10, HEXIM1, CD300LF, CD52, TAF4, IL2RG, CLEC4C, PLK1, TYK2, CUX1, IL2RA, ZNF384, CDK1, NME1-NME2,
HPGDS, FANCD2, SH2B3, TNFSF9, RASGRP4, APAF1, ELL3, HOXC13, LTF, CDX2, BCORL1, FGF2, NUMB, PIM1, PTPN6, CENPU, RAD21, FANCL, TF, ERCC2, PLEK, NAAA, CCNA2, GYPA, CD79A,
EPOR, ALK, CD163, ACTB, TOP2A, BRD1, FOS, CARD17P, MTHFR, DNAJC2, HMMR, MYO1F, ARHGAP26, GZMB, NT5E, STAG2, RUNX3, CRYZ, IFNG, ESPL1, KDM5A, GAPDH, TLR4, CD48, PLAUR,
ULBP1, ORC5, GLIPR1, ANGPT1, NR4A3, SIGLEC7, ACTG1, EAF2, PGK1, XRCC1, CBFB, CCN3, AURKA, RUNX2, NPAT, CD24, CCNB1, CDK4, YIF1B, ECT2L, H2AX, PIDD1, AVEN, LEUTX, KIAA1549L,
ZC3H15, TTC5, ZNF687, MNDA, SMC1A, ID1, DDX43, IL11, FZD9, HLX, ATG7, RAP1GDS1, PTPN12, CD276, UCHL5, MCF2, GASK1B, B2M, TCL1A, DLX4, PTPRD, SOCS1, KDM1A, PRKDC, CHIC2,
PLK2, POLR1B, IGLC1, ZRSR2P1, HAUS1, FCGR1A, TRMT5, SLC61A1, L3MBTL4, TUBGCP2, CCNE2, NT5DC3, DUSP7, KDM2B, CCDC28A, WT1-AS, HDAC3, RAC1, BCL2L12, ANPEP, IL1A, CXXC5, INPP5D, FGR, SFRP1,
PI3, TAF15, ASXL2, BUB1, DMTF1, KIR2DL2, SMC3, BRCA2, PRF1, HCLS1, LIF, RNF217, QNG1, CNOT6L, ARL8B, TNFSF8, S100A9, ASNS, BAD, BEX2, P2RX5, BTK, CYP3A4, LAT2, HBA1,
ALOX5, ALB, SPHK1, GAS2, ERAS, GPLD1, HBA2, RGMA, SAMD9, YJU2, RAC3, DCTD, BIRC6, HOXB6, H4C3, H4C2, H4C1, H4C6, H4C5, H4C4, H4C12, H4C11, H4C9, H4C8, H4C15,
COMMD3, H4C14, RIN1, H4C13, RPS6KB1, H4C16, VDR, BAGE2, SLC5A7, CDH13, DECR1, FANCF, MICA, PTPRC, SIRPA, CALCA, HAX1, BIRC2, FTL, CEBPB, CDC42, MRPS7, PITPNB, RB1, GLIS2,
PTPN13, CXCL8, PTK2B, ZNF19, ZFP1, JADE3, HOXB2, AFF1, KIR3DL1, CD40LG, BIRC8, VCAM1, JAG1, HOMER3, LYL1, NT5C3A, HNRNPK, SETMAR, DHFR, FTH1, WEE1, TNFRSF1A, BCL11A, HMOX1, ZNF23,
PIK3C3, PCNA, PRKN, DDX41, WDR76, BIRC3, SFRP5, CD55, CREB3L4, VEGFC, KCNH6, ITGA2, ATG5, PCNT, SBDS, CTBP1, DAXX, FGF1, TLX1, EPO, MX2, ANXA2, SOCS3, PPP2R5E, KLHDC1,
HMSD, GIGYF1, HK3, KLF4, FOLR2, SELL, CDC23, RGPD1, KLF10, TPMT, G6PD, KDM3B, SUV39H1, HDAC6, LHFPL2, TSN, CD226, SMARCA4, GAS6, B3GAT1, CYP1A1, AKAP12, CCL3L1, COL18A1, TM9SF4,
SAMSN1, IDNK, PTK7, CTLA4, RMI1, GUSB, EPHB4, SLC29A2, YTHDF2, SHMT2, SMARCA2, ITGA6, ZNF580, PLSCR1, SLTM, ZNF45, RNASEH2A, MAF, CHAF1B, PF4, PI4K2B, SFRP2, CAMK2B, PIAS4, MIR212,
HACD4, UEVLD, ZCRB1, KLF1, ITGB2, DDX18, NFRKB, RPSA, ZC3H18, BRCA1, EIF2AK3, SCN4A, E4F1, DDR1, KAT5, CEP170B, CDH15, AIFM1, KLRC1, WARS2, LINC02914, FHIT, MIRLET7A3, RELA, PVR,
EGFR, PASD1, REL, SKP2, SH3D19, APP, PRDX4, CLP1, NQO1, FPGS, EHMT2, THAP12, KLRD1, IDO1, CFI, CIP2A, IFNA21, SFRP4, SIGLEC9, NAT9, SMAD5, MMP2, MBTD1, POLDIP3, IL15,
BCL2A1, SETD3, CRY2, FBXW7, RXRA, CREBL2, RBM12, SLC12A9, NAT8, CT45A2, CT45A3, SLC28A1, FYN, CDC25B, TET3, NSD1, NRIP3, MIR22, IL24, MBD3, EBF1, NR4A1, ZNF382, NUSAP1, CRP,
HDAC2, POLL, CNOT6, EPHA4, IFNA17, TRBV19, SERPINF2, RBBP4, LAMP1, HOXB7, RHEBL1, MIRLET7B, CARS1, H2AC14, H2AC7, MIR19A, MAPK3, H2AZ2, EWSR1, H2AB2, AMT, DRC9, GPR15, MACROH2A2, H2AB1,
DUSP4, RCC1, SIN3A, H2AC12, H2AJ, MYBL2, GYPC, TYMS, ANGPT2, H2AC17, TIE1, TOM1, FRYL, ERBB2, PPP1R16B, CEACAM6, MKNK2, DUSP12, H2AC8, H2AC4, NEBL, NKX6-2, CDC25A, FRA10AC1, MSH5,
KCNK5, CDC25C, PNP, GBX1, RHBDD1, IL5, H2AC11, TRIP11, NUDT9, SMAP1, EAF1, PPP1R8, BLTP2, REM2, PTGS2, RPS6KA1, TERF1, KSR1, SCML2, TK1, MLKL, RPP21, CAT, ATP6V1D, CERS1,
MIXL1, CDKN2D, AICDA, RHBDL2, LTK, CEACAM8, CPEB1, AEBP2, RAC2, TNFSF18, SIGLEC14, DDIT3, PRRX2, RARG, YARS1, CSF1, YIPF2, SPHKAP, HOXD11, MEF2C, CCL2, TOP3A, SNRPN, WNT3A, CASP2,
CRY1, CD59, MIR146A, IGF1R, ZNF32, TRAC, CD1A, MACROH2A1, CD177, GATA1, CD2AP, DAPK2, CSF2RB, APPL1, NPM2, IPO7, CAB39L, KPNA6, KCNH2, ORM2, PER2, BRIP1, NR3C1, PDCD5, IRAG2,
PTP4A3, RPL23, RASGRP2, FLT4, SPAG6, CRLF1, PTS, LAIR1, ST3GAL2, WIPI2, BEX1, HECW2, MIR222, RORC, ANG, TP63, PPP1CC, IL7R, SRSF11, ATP5PF, GSTM5, LCN2, NCOA3, DICER1, FOXP3,
NECTIN2, SLCO1A2, HP, MMUT, MDM4, HSPA9, MAPK14, C1QBP, CIAPIN1, VSIR, TNFRSF1B, SPTSSB, MIR145, IL27RA, PTPN2, ANXA1, HPR, RRM2, DOCK4, HOXD4, RHD, KSR2, SLCO1B3, GATA3, CTDSPL,
GNAI3, PER3, CCNG2, CDH1, SOD2, ZMYM3, PIM3, SEPTIN11, PDS5A, SMG1, CDKN1C, MICB, SRI, RER1, SELE, TRAF3, BLNK, CBY3, DNAJC1, CD27, PRUNE1, LEPR, AHR, VENTX, CASP6,
AKAP13, NFKBIA, IL10, IER5, SRF, CECR2, PRODH, GADD45A, USP7, KCNK15, ZER1, USP40, RASEF, TRIB3, RPS6, PURA, TLR7, ESM1, ABCC4, MYH1, LLGL1, TNFRSF8, FGF19, PAXBP1, HSPA8,
ABTB1, LTC4S, SPP1, MAPK1, CR2, CDC37, TARP, ZNF423, MANSC1, IGLC3, ZNF692, PKMYT1, PTPRJ, USP9X, MYEOV, RNF144B, NUP88, SP1, IRF4, CROCC, BIK, HLA-DPB1, ARHGAP25, ZKSCAN7, CAPRIN2,
ABI2, ZBTB48, PDCD7, ESR1, CTRC, EIF3A, RMND1, BLVRB, RNF213, DLEU2L, LDB3, MERTK, PRDX1, PDGFB, IGLV2-8, JARID2, RBPJ, PTER, CIBAR1, MEIS2, CAMK2G, UPK3B, SERPINB2, OAT, MTAP,
SNRPA1, CD200R1, IGLL1, GRB10, EML1, PPP1R15B, ITGAD, TRIM39-RPP21, NCKIPSD, RGMB, SLC75A1, LY96, MYD88, OLR1, SPINT2, GPX7, P2RY11, PPAN-P2RY11, CIRBP, PSMA6, THBD, PSMD4, TRAF4, ABCA1, TIMD4,
TNK2, ITGAX, P2RX2, MAPK7, SLC25A4, GPHN, ABCG1, HMGB2, GPC1, TLR2, IRAK3, P2RX3, SEMA6C, SIGLEC15, LGALS1, CCL25, SKAP1, AMFR, SEMA4B, IGLV2-14, TNFRSF25, MAD2L2, CAPRIN1, CCL1, FXYD1,
CD37, LAMB3, IRAK4, BBOX1, KCNA5, CXCL14, HDAC10, LHX2, DOCK9, GAL3ST1, PCBP2, RCSD1, RYK, SMARCD2, ODF4, ZBTB2, OSBP2, CUEDC2, LRPPRC, ATG16L2, PHF1, DUOXA1, RHBDD2, UVRAG, MAGOHB,
PHYH, TCN1, ATF5, MIR130B, ZMYM4, TEX101, WSB1, EIF5, DDX47, SLC22A17, RPA3, ILF3, E2F1, SESN3, EGF, CASP4, SAMM50, HDC, HAVCR1, SLC26A11, HSD17B4, NUDCD1, EPHA5, PPM1E, SERPINB8,
AFF4, HOOK1, HLA-DRB4, RPS27A, MGST2, UBASH3B, XAF1, SPN, CD101, ULBP3, EML4, EPHA2, HOPX, ACTL6A, GPRC5D, GRAP, GABARAPL2, CABCOCO1, RUVBL1, NOL4L, PARP8, POU4F1, BANF1, RGS3, EPHA3,
CACNG8, RASGEF1B, SMARCC2, TSG101, DNAJA1, TLE1, KLF5, CIB1, EBF2, FMOD, HDGF, BBC3, RNF38, DUSP10, TLE5, KNL1, HOXB5, USP14, STAC, EPS8, EPHA7, PRIMA1, GMPR, HSPA4L, PRKAR2A,
ZNF296, ILDR1, FAM3A, DLGAP5, CDH7, ATG4B, RBM6, ANKRD28, AK1, ELMO1, ABCB8, THBS3, PEG10, USO1, PPP2R5C, CCNT2, TRIP12, CNOT7, EYA3, SFN, LLGL2, RPTOR, ARIH2, WDR83, IBTK,
MYCBP, DDX6, ROPN1, MEX3D, BTG1, SLC6A15, MIR100, MNAT1, PLCD1, RUVBL2, TP53I3, CBX5, IL12B, SHKBP1, PRMT1, JMJD6, EPHA1, SARNP, RMDN3, SKAP2, MEAF6, DIAPH1, ARHGAP45, MKNK1, DOCK6,
POLR2A, REM1, PIGY, F2, DUSP16, RABGAP1L, WDR35, GCOM1, LTB4R, MAML1, PELO, P2RY2, GNG11, ADGRA3, ARID5B, CREB3, CDX1, TYROBP, ITK, CBS, CBR1, SLA, BCL2L14, CHURC1, SSBP1,
L3MBTL1, MAPK9, ATP1A1-AS1, KLK6, XRN2, LILRA4, TNFAIP2, TNFRSF12A, ZDHHC14, RAB20, PTPN4, AXIN1, ARHGAP32, BABAM2, SCARA3, FAXDC2, OIP5, SRPRA, TOB1, TLR8, RASA3
